Relations of Homo sapiens SRP54 in curated interaction databases, through Pathway Commons

SRP54 interacts with ACE2 (BioGRID) [PMID 36057605]; ALDH5A1 (BioGRID) [PMID 35271311]; ARHGEF2 (BioGRID) [PMID 29089450]; ATG4B (BioGRID) [PMID 35271311]; B3GAT1 (BioGRID) [PMID 34079125]; BAG2 (BioGRID) [PMID 33961781]; BCAR1 (IntAct) [PMID 28007913]; BRD4 (BioGRID) [PMID 32416067]; CALCOCO2 (BioGRID) [PMID 33545068]; CAPRIN1 (BioGRID) [PMID 35271311]; CAPZB (BioGRID) [PMID 35271311]; CCDC102B (IntAct/BioGRID) [PMID 28514442]; CDC5L (IntAct/BioGRID) [PMID 20467437]; CFAP47 (IntAct/BioGRID) [PMID 28514442]; CFTR (IntAct) [PMID 36012204]; CIT (BioGRID) [PMID 31586073]; CKAP4 (BioGRID) [PMID 34079125]; CPLX2 (BioGRID) [PMID 33961781]; CSE1L (BioGRID) [PMID 35271311]; CTCF (BioGRID) [PMID 35271311]; DDR1 (BioGRID) [PMID 21398698]; DDX20 (BioGRID) [PMID 23221635]; DERL1 (BioGRID) [PMID 26565908, 29743537]; DERL2 (BioGRID) [PMID 26565908]; DERL3 (BioGRID) [PMID 26565908].
SRP54 interacts with DHX9 (BioGRID) [PMID 35271311]; DMAP1 (BioGRID) [PMID 33961781]; DNAJC1 (BioGRID) [PMID 33957083]; DNAJC2 (BioGRID) [PMID 35271311]; DNAJC5 (BioGRID) [PMID 33957083]; DUSP22 (IntAct/BioGRID) [PMID 28514442]; EGLN3 (BioGRID) [PMID 26972000]; EIF2S3 (BioGRID) [PMID 35271311]; EMD (BioGRID) [PMID 34079125]; ESR1 (IntAct/BioGRID) [PMID 31527615]; ESR2 (BioGRID) [PMID 29509190]; FKBP8 (BioGRID) [PMID 32877691]; FZR1 (BioGRID) [PMID 33306668]; G3BP1 (BioGRID) [PMID 35271311]; G3BP2 (BioGRID) [PMID 35271311]; GEMIN2 (BioGRID) [PMID 23221635]; GEMIN4 (BioGRID) [PMID 23221635]; GEMIN5 (BioGRID) [PMID 23221635]; GIMAP8 (IntAct/BioGRID) [PMID 28514442, 33961781]; GJD3 (BioGRID) [PMID 34079125]; GSK3A (BioGRID) [PMID 36779422]; GSK3B (BioGRID) [PMID 36779422]; GSPT1 (BioGRID) [PMID 35271311]; HMGB2 (BioGRID) [PMID 35271311]; HNF4A (BIND) [PMID 14988562].
SRP54 interacts with HNRNPL (BioGRID) [PMID 28611215]; HSPA1A (BioGRID) [PMID 32687490]; HSPA1B (BioGRID) [PMID 32687490]; HSPA2 (BioGRID) [PMID 33961781]; HSPA7 (BioGRID) [PMID 32687490]; HSPA8 (IntAct/BioGRID) [PMID 28514442, 33961781]; KCNJ2 (IntAct) [PMID 32541000]; KCNK3 (IntAct) [PMID 36012204]; KHDRBS1 (IntAct/BioGRID) [PMID 30021884]; LARP7 (BioGRID) [PMID 29845934]; LRRC59 (BioGRID) [PMID 32788342, 34079125]; LRRK2 (IntAct) [PMID 31046837]; MAGEB2 (BioGRID) [PMID 33961781]; MAPRE1 (BioGRID) [PMID 35271311]; MAX (BIND) [PMID 12808131]; MED23 (IntAct/BioGRID) [PMID 25281560]; METAP2 (BioGRID) [PMID 35271311]; MND1 (BioGRID) [PMID 33961781]; MRPL11 (BioGRID) [PMID 35271311]; MRPS11 (IntAct/BioGRID) [PMID 28514442]; MRPS18C (BioGRID) [PMID 33961781]; MYC (BIND/BioGRID) [PMID 12808131, 29467282]; NAA40 (BioGRID) [PMID 33916271]; NCAPH (BioGRID) [PMID 35271311]; NPM1 (BioGRID) [PMID 35271311].
SRP54 interacts with NTRK1 (BioGRID) [PMID 25921289]; NUP98 (BioGRID) [PMID 35831314]; OGT (BioGRID) [PMID 32994395]; OTUB1 (IntAct) [PMID 26752685]; PML (BioGRID) [PMID 34795231]; PRKCE (IntAct/BioGRID) [PMID 32707033]; PRKDC (BioGRID) [PMID 22939629]; PRKN (BioGRID) [PMID 35256949, 35509820]; PSPC1 (BioGRID) [PMID 35271311]; PTPN1 (BioGRID) [PMID 32877691]; RAF1 (BioGRID) [PMID 36244648]; RARA (BioGRID) [PMID 35271311]; RBM8A (BioGRID) [PMID 35271311]; RECQL4 (BioGRID) [PMID 29229926]; RICTOR (BioGRID) [PMID 35973513]; RNF185 (BioGRID) [PMID 17558393]; RNPS1 (HPRD) [PMID 14729963]; RPL19 (BioGRID) [PMID 35271311]; RPL31 (BioGRID) [PMID 34079125]; RPL4 (BioGRID) [PMID 35271311]; RPL5 (BioGRID) [PMID 35271311]; RPS11 (BioGRID) [PMID 35271311]; RPS16 (BioGRID) [PMID 35271311]; SEC61B (BioGRID) [PMID 34079125]; SEC62 (BioGRID) [PMID 34079125].
SRP54 interacts with SERPINA1 (BioGRID) [PMID 26565908]; SF3A1 (BioGRID) [PMID 22939629]; SF3B6 (BioGRID) [PMID 22939629]; SMC2 (BioGRID) [PMID 26344197]; SMC4 (BioGRID) [PMID 26344197]; SMN1 (BioGRID) [PMID 23221635]; SMN2 (BioGRID) [PMID 23221635]; SNW1 (IntAct/BioGRID) [PMID 20467437]; SOX2 (IntAct/BioGRID) [PMID 23667531]; SRP14 (BioGRID) [PMID 23221635, 33961781]; SRP19 (BIND/BioGRID/HPRD) [PMID 12244299, 26344197, 35271311]; SRP68 (IntAct/BioGRID) [PMID 23221635, 28514442, 33961781, 35271311]; SRP72 (BioGRID) [PMID 33961781, 35271311]; SRP9 (IntAct/BioGRID) [PMID 23221635, 28514442, 33961781, 35271311]; SRPRB (BioGRID) [PMID 35271311]; SSB (BioGRID) [PMID 35271311]; SSR1 (BioGRID) [PMID 34079125]; STAU1 (BioGRID) [PMID 36232890]; STIM1 (BioGRID) [PMID 34079125]; STK26 (BioGRID) [PMID 35271311]; STK4 (IntAct) [PMID 23386615]; STX4 (BioGRID) [PMID 34079125]; SWSAP1 (IntAct) [PMID 31665741]; TAF1 (BIND) [PMID 12808131]; TARBP2 (BioGRID) [PMID 24778252].
SRP54 interacts with TES (BioGRID) [PMID 28378594]; TFAP4 (BioGRID) [PMID 22939629]; TMPO (BioGRID) [PMID 34079125]; TMPRSS11B (BioGRID) [PMID 34709727]; TMPRSS4 (BioGRID) [PMID 34709727]; TOP2A (BioGRID) [PMID 35271311]; TPT1 (BioGRID) [PMID 35271311]; TRIM28 (BioGRID) [PMID 29955894]; TRIM67 (BioGRID) [PMID 36215168]; UBQLN2 (BioGRID) [PMID 30442662]; VIRMA (BioGRID) [PMID 29507755]; WWP2 (BioGRID) [PMID 31048545]; XPO1 (BioGRID) [PMID 26673895]; XRCC4 (BioGRID) [PMID 22939629]; ZRANB1 (BioGRID) [PMID 35944360].
SRP54 is in a complex with SRP14 (IntAct) [PMID 14681455, 34208095]; SRP19 (IntAct) [PMID 14681455, 34208095]; SRP68 (IntAct) [PMID 14681455, 34208095]; SRP72 (IntAct) [PMID 14681455, 34208095]; SRP9 (IntAct) [PMID 14681455, 34208095].